alpha thalassemia-X-linked intellectual disability syndrome
Xenopus laevis, Alliance of Genome Resources disease annotations

A syndrome characterized by a variable phenotype including distinctive craniofacial features, genital anomalies, hypotonia, and mild-to-profound developmental delay or intellectual disability, and alpha thalassemia that has material basis in mutation in the ATRX gene on Xq21.

Identifier: DOID:0110030
Synonyms: alpha-thalassemia/intellectual disability syndrome; alpha-thalassemia-mental retardation syndrome, nondeletion type; alpha-thalassemia mental retardation syndrome, non deletion type, X-linked; alpha-thalassemia-mental retardation syndrome, nondeletion type, X-linked; alpha-thalassemia-mental retardation, X-linked; Alpha-thalassemia X-linked mental retardation syndrome
Parent terms: is a X-linked dominant disease; is a alpha thalassemia; is a syndrome; is a X-Linked Intellectual Developmental Disorders
Evidence codes: IEA electronic annotation

Associated genes (2):
- atrx.L (ATRX chromatin remodeler L homeolog): implicated via orthology, IEA based on ATRX (Hsa)
- atrx.S (ATRX chromatin remodeler S homeolog): implicated via orthology, IEA based on ATRX (Hsa)
